Organism: Rattus norvegicus
Source: Gene Ontology annotations
Aspect: biological process
Evidence codes: IBA biological aspect of ancestor; IDA direct assay; IEA electronic annotation; IEP expression pattern; IMP mutant phenotype; ISO sequence orthology; ISS sequence or structural similarity

Genes annotated directly (7):
- Ephb2 (Eph receptor B2): involved in, IDA (occurs in glutamatergic synapse; occurs in hippocampal formation) PMID:11136979; IEP (occurs in glutamatergic synapse; occurs in hippocampal formation) PMID:11136979; IMP (occurs in glutamatergic synapse; occurs in hippocampal formation) PMID:11136979
- Lrp4 (LDL receptor related protein 4): involved in, ISS; IEA; ISO
- Nlgn1 (neuroligin 1): involved in, ISS; ISO
- Nlgn2 (neuroligin 2): involved in, ISS; IEA; ISO
- Nlgn3 (neuroligin 3): involved in, ISS; IBA; ISO
- Nrxn1 (neurexin 1): involved in, ISS; ISO
- Nrxn2 (neurexin 2): involved in, ISS; ISO

Further genes annotated to more specific terms (2):
Cdh2, Magi2

GO term: postsynaptic membrane assembly
The aggregation, arrangement and bonding together of a set of components to form a postsynaptic membrane, a specialized area of membrane facing the presynaptic membrane on the tip of the nerve ending and separated from it by a minute cleft (the synaptic cleft).
Identifier: GO:0097104
Synonyms: post-synaptic membrane assembly
Parent terms: is a postsynaptic membrane organization; is a membrane assembly; part of postsynapse assembly
Child terms with annotated genes: neuroligin clustering involved in postsynaptic membrane assembly (4)
